microRNA set: SH3GL2
Species: Homo sapiens
Database: miEAA, miRTarBase mature

microRNAs (3):
hsa-miR-330-3p, hsa-miR-26b-5p, hsa-miR-107
